Organism: Mus musculus
Source: miEAA, GO Annotations indirect mature

microRNAs (4):
mmu-miR-1894-5p, mmu-miR-509-5p, mmu-miR-3090-3p, mmu-miR-3473c

microRNA set: regulation of muscle filament sliding (GO:0032971)
